TG(16:0/22:6(4Z,7Z,10Z,13Z,16Z,19Z)/22:2(13Z,16Z))
Homo sapiens, Harmonizome dataset HMDB Metabolites of Enzymes

Link: http://www.hmdb.ca/metabolites/HMDB44631
Set type: metabolite
Association: protein-metabolite associations by manual literature curation
Measurement: association by literature curation

Genes (34):
- CEL (carboxyl ester lipase)
- PLB1 (phospholipase B1)
- PNPLA3 (patatin like domain 3, 1-acylglycerol-3-phosphate O-acyltransferase)
- APOE (apolipoprotein E)
- LPL (lipoprotein lipase)
- LIPE (lipase E, hormone sensitive type)
- CD36 (CD36 molecule (CD36 blood group))
- APOA1 (apolipoprotein A1)
- P4HB (prolyl 4-hydroxylase subunit beta)
- LIPG (lipase G, endothelial type)
- PNLIPRP2 (pancreatic lipase related protein 2 (gene/pseudogene))
- DGAT2 (diacylglycerol O-acyltransferase 2)
- CPT1A (carnitine palmitoyltransferase 1A)
- APOB (apolipoprotein B)
- CETP (cholesteryl ester transfer protein)
- PNPLA4 (patatin like domain 4, phospholipase and triacylglycerol lipase)
- APOC3 (apolipoprotein C3)
- MOGAT3 (monoacylglycerol O-acyltransferase 3)
- LIPC (lipase C, hepatic type)
- LIPA (lipase A, lysosomal acid type)
- MOGAT1 (monoacylglycerol O-acyltransferase 1)
- LIPF (lipase F, gastric type)
- APOA5 (apolipoprotein A5)
- DGAT1 (diacylglycerol O-acyltransferase 1)
- CPT2 (carnitine palmitoyltransferase 2)
- PNLIPRP1 (pancreatic lipase related protein 1)
- CPT1B (carnitine palmitoyltransferase 1B)
- PNLIP (pancreatic lipase)
- MTTP (microsomal triglyceride transfer protein)
- MGLL (monoglyceride lipase)
- MOGAT2 (monoacylglycerol O-acyltransferase 2)
- SLC27A1 (solute carrier family 27 member 1)
- APOA4 (apolipoprotein A4)
- CES1 (carboxylesterase 1)
